GO term: pyridoxal metabolic process
Species: Escherichia coli K-12
Database: Gene Ontology annotations
Description: The chemical reactions and pathways involving 3-hydroxy-5-(hydroxymethyl)-2-methyl-4-pyridinecarboxaldehyde, one of the vitamin B6 compounds. Pyridoxal, pyridoxamine and pyridoxine are collectively known as vitamin B6, and are efficiently converted to the biologically active form of vitamin B6, pyridoxal phosphate.
Identifier: GO:0042817
Synonyms: pyridoxal metabolism
Parent terms: is a aldehyde metabolic process; is a vitamin B6 metabolic process
Aspect: biological process
Evidence codes: IMP mutant phenotype

Genes annotated directly (1):
- pdxY (pyridoxal kinase 2): acts upstream of or within, IMP PMID:9537380
